Disease: aortic atherosclerosis
Species: Drosophila melanogaster
Database: Alliance of Genome Resources disease annotations
Description: An atherosclerosis of the aorta.
Identifier: DOID:10230
Synonyms: atherosclerosis of aorta
Parent terms: is a atherosclerosis; is a aortic disease
Evidence codes: IEA electronic annotation

Associated genes (6):
- CalpA (Calpain-A): marker via orthology, IEA based on Capn1 (Rno)
- CalpB (Calpain-B): marker via orthology, IEA based on Capn1 (Rno)
- fw (furrowed): marker via orthology, IEA based on Sele (Rno)
- LpR1 (Lipophorin receptor 1): implicated via orthology, IEA based on Ldlr (Rno)
- LpR2 (Lipophorin receptor 2): implicated via orthology, IEA based on Ldlr (Rno)
- Mrtf (Myocardin-related transcription factor): marker via orthology, IEA based on MYOCD (Hsa)
